Weaver syndrome
Homo sapiens, DisGeNET, all sources

UMLS: C0265210
Class: Disease or Syndrome

Score 0.3 or more (5):
EZH2, NSD1, EED, KMT2A, SUZ12

Score 0.1 to 0.3 (1):
PIK3CA

Score below 0.1, mostly text-mined (2):
- DCAF17 (DDB1 and CUL4 associated factor 17)
- NRCAM (neuronal cell adhesion molecule)
